protein phosphorylation variant
Caenorhabditis elegans, WormBase phenotype annotations

Variations in the processes that incorporate phosphate groups to one or more amino acids within a protein, compared to control.

Identifier: WBPhenotype:0001349
Parent terms: is a protein modification variant
Child terms with annotated genes: protein phosphorylation increased (48); protein phosphorylation reduced (67)

Genes whose perturbation gives this phenotype (14):
- taf-4 (Transcription initiation factor TFIID subunit 4): (RNAi) WBPaper00004890
- skr-2 (Skp1-related protein): (allele) WBPaper00054824
- K08A8.4 (ncRNA): (allele) WBPaper00025132
- F46A9.15: (allele) WBPaper00054824
- shc-1 (SHC-transforming protein homolog 1): (allele) WBPaper00032209
- cul-1 (Cullin-1): (RNAi) WBPaper00054824
- K08A8.8 (ncRNA): (allele) WBPaper00025132
- larp-1 (La-related protein 1): (allele) WBPaper00031914
- prom-1 (FBXO47 ARM repeats region domain-containing protein): (allele) WBPaper00054824
- vhl-1 (von Hippel-Lindau tumor suppressor homolog): (allele) WBPaper00036343
- hsp-90 (Heat shock protein 90): (RNAi) WBPaper00038381
- mek-1 (Dual specificity mitogen-activated protein kinase kinase mek-1): (allele) WBPaper00025132
- air-2 (Aurora/IPL1-related protein kinase 2): (RNAi) WBPaper00004268
- cul-5 (Cullin-5): (RNAi) WBPaper00028947

Further genes annotated to more specific terms (105):
- eif-1 (SUI1 domain-containing protein)
- rgr-1 (Mediator of RNA polymerase II transcription subunit 14)
- eef-2 (Elongation factor 2)
- inx-14 (Innexin-14)
- C30H6.9 (Altered inheritance of mitochondria protein 36, mitochondrial)
- eef-1G (putative elongation factor 1-gamma)
- F17C11.14 (ncRNA)
- pas-2 (Proteasome subunit alpha type-2)
- gpb-1 (Guanine nucleotide-binding protein subunit beta-1;WD_REPEATS_REGION domain-containing protein)
- eef-1B.1 (putative elongation factor 1-beta/1-delta 1)
- vab-1 (Ephrin receptor 1)
- goa-1 (Guanine nucleotide-binding protein G(o) subunit alpha)
- vhp-1 (Tyrosine-protein phosphatase vhp-1;protein-tyrosine-phosphatase)
- F08B1.8 (ncRNA)
- akt-1 (Serine/threonine-protein kinase akt-1)
- haf-1 (HAlF transporter (PGP related))
- cdk-9 (putative cyclin-dependent kinase 9)
- ama-1 (DNA-directed RNA polymerase II subunit RPB1)
- bir-1 (Chromosomal passenger complex protein bir-1)
- aak-2 (5'-AMP-activated protein kinase catalytic subunit alpha-2)
- gsa-1 (Guanine nucleotide-binding protein G(s) subunit alpha)
- zyg-1 (putative serine/threonine-protein kinase zyg-1)
- 21ur-14235 (ncRNA)
- xbp-1 (X-box-binding protein 1)
- Y39G10AL.1 (Tropomyosin;Tubulin-specific chaperone A)
- pek-1 (Eukaryotic translation initiation factor 2-alpha kinase pek-1)
- eif-1.A (Eukaryotic translation initiation factor 4C)
- taf-9 (Transcription initiation factor TFIID subunit 9)
- sod-1 (Superoxide dismutase)
- let-92 (Serine/threonine-protein phosphatase 2A catalytic subunit)
- Y47G6A.25 (uncharacterized protein)
- F35C8.8 (uncharacterized protein)
- eef-1A.1 (Elongation factor 1-alpha)
- pigb-1 (Mannosyltransferase)
- vrk-1 (Serine/threonine-protein kinase VRK1)
- 21ur-11223 (ncRNA)
- chn-1 (E3 ubiquitin-protein ligase CHIP)
- sek-1 (Dual specificity mitogen-activated protein kinase kinase sek-1)
- egl-8 (1-phosphatidylinositol 4,5-bisphosphate phosphodiesterase;1-phosphatidylinositol 4,5-bisphosphate phosphodiesterase beta egl-8;Phosphoinositide phospholipase C)
- gsp-1 (Serine/threonine-protein phosphatase PP1-alpha)
- 21ur-15583 (ncRNA)
- eef-1A.2 (Elongation factor 1-alpha)
- cdk-7 (Cyclin-dependent kinase 7)
- Y92H12A.t1 (tRNA-Arg)
- Y92H12A.8 (ncRNA)
- isp-1 (Cytochrome b-c1 complex subunit Rieske, mitochondrial)
- atfs-1 (Stress activated transcription factor atfs-1)
- mir-66 (ncRNA)
- src-1 (Tyrosine protein-kinase src-1)
- kin-2 (cAMP-dependent protein kinase regulatory subunit)
- wrm-1 (Armadillo repeat-containing protein wrm-1)
- hif-1 (Hypoxia-inducible factor 1;PAS domain-containing protein)
- icp-1 (Inner centromere protein ARK-binding domain-containing protein)
- par-4 (Serine/threonine-protein kinase par-4)
- baf-1 (Barrier-to-autointegration factor 1)
- par-1 (Serine/threonine-protein kinase par-1)
- mir-65 (ncRNA)
- vav-1 (Protein vav;Protein vav-1)
- mir-64 (ncRNA)
- ifg-1 (MIF4G domain-containing protein)
- mlk-1 (Mitogen-activated protein kinase kinase kinase mlk-1)
- pkc-1 (Protein kinase C;Protein kinase C-like 1B)
- max-2 (Serine/threonine-protein kinase max-2;non-specific serine/threonine protein kinase)
- jkk-1 (Dual specificity mitogen-activated protein kinase kinase jkk-1)
- gcn-1 (TOG domain-containing protein)
- stam-1 (Signal transducing adapter molecule 1)
- div-1 (DNA polymerase alpha subunit B)
- rbx-1 (RING-box protein 1)
- pbs-7 (Proteasome subunit beta)
- oma-2 (CCCH-type zinc finger protein oma-2)
- spt-4 (Transcription elongation factor SPT4)
- memo-1 (Protein MEMO1;Protein memo-1 homolog)
- sod-5 (Superoxide dismutase)
- 21ur-14359 (ncRNA)
- dab-1 (PID domain-containing protein)
- cdc-48.3 (ATPase family protein 2 homolog)
- clk-1 (NADPH-dependent 3-demethoxyubiquinone 3-hydroxylase, mitochondrial)
- taf-10 (Transcription initiation factor TFIID subunit 10)
- met-2 (Histone-lysine N-methyltransferase met-2)
- 21ur-13624 (ncRNA)
- cit-1.1 (Cyclin-T1.1)
- sqrd-1 (FAD/NAD(P)-binding domain-containing protein;Pyr_redox_2 domain-containing protein;Sulfide:quinone oxidoreductase, mitochondrial)
- tlk-1 (Protein kinase domain-containing protein;Serine/threonine-protein kinase tousled-like 1)
- daf-2 (Insulin-like receptor subunit beta;Protein kinase domain-containing protein;receptor protein-tyrosine kinase)
- ttb-1 (Transcription initiation factor IIB)
- ptc-1 (Protein patched homolog 1;SSD domain-containing protein)
- cit-1.2 (Cyclin-T1.2)
- tir-1 (ADP-ribosyl cyclase/cyclic ADP-ribose hydrolase;NAD(+) hydrolase tir-1;Sterile alpha and TIR motif-containing protein 1)
- spt-5 (Transcription elongation factor SPT5)
- jnk-1 (Stress-activated protein kinase jnk-1)
- prmt-1 (Protein arginine N-methyltransferase 1)
- oma-1 (CCCH-type zinc finger protein oma-1)
- C06G4.6 (uncharacterized protein)
- inx-22 (Innexin)
- mir-229 (ncRNA)
- tlf-1 (TATA box-binding protein-like 1)
- ints-6 (VWFA domain-containing protein)
- gcn-2 (Eukaryotic translation initiation factor 2-alpha kinase gcn-2)
- nsy-1 (Mitogen-activated protein kinase kinase kinase nsy-1;mitogen-activated protein kinase kinase kinase)
- gsp-2 (Serine/threonine-protein phosphatase PP1-beta)
- mig-2 (Ras-related C3 botulinum toxin substrate 1;Signal recognition particle protein)
- egl-30 (Guanine nucleotide-binding protein subunit alpha)
- F17C11.15 (ncRNA)
- mes-1 (Protein mes-1)
- akt-2 (Serine/threonine-protein kinase akt-2)
